Transcription factor: HIF1A (hypoxia inducible factor 1 subunit alpha)
Species: Homo sapiens
Database: ChEA3 tissue library, innate immunity
Content: genes co-expressed with the factor in samples of this tissue

Co-expressed genes (300):
NAMPT, BACH1, DSE, FMN1, MCTP1, FNDC3B, AQP9, GK, DOCK4, DICER1, PLSCR1, CD44, PSEN1, GAB2, RP2, ABI1, TBK1, SLC26A2, MET, ANO6, PTPN1, LYN, ACSL1, STOM, MORC3,
SOD2, PLD1, DMXL2, PFKFB3, B4GALT5, PIK3AP1, RIN2, UBE2D1, SMPDL3A, FAM20A, TNFAIP3, ARHGEF11, PDE4DIP, NT5C2, GORAB, SLC36A4, DRAM1, TBC1D9, GS1-114I9.3, PNRC1, ST3GAL1, IL10RA, SPATA13, ADAMDEC1, CLIP1,
ATP13A3, IFNAR1, ELOVL7, NDST2, RGL1, ZNRF2, CLIC4, DENND5A, PATL1, SUSD6, IL7R, RAPGEF2, NR3C1, GRAMD1A, ACSL4, AGFG1, HIPK3, RFFL, CASP5, TLDC2, PCNX1, CH17-472G23.4, WASHC4, EPG5, ZEB2,
TNIP3, STAT3, ATF6, ABCA1, ADGRE2, N4BP1, LIMK2, LILRB1, ELK1, ITGAV, TP53INP2, LILRB2, DNAJC3, TRAF3IP2, KBTBD2, MAP3K8, SRFBP1, HIVEP2, TLR8, DSC2, APOL6, XRN1, B4GALT1, NAMPTP1, NOCT,
RNF19B, PLEKHF2, PSTPIP2, PELI1, NBN, HBP1, SLC9A8, FNDC3A, STAT4, KLF9, MTF1, TBC1D30, SGPP2, SPPL2A, AP3B1, SLC41A2, PPP1R15B, SRGN, HS3ST3B1, RHOU, ZNFX1, TLR1, RASA2, GCH1, TNFAIP2,
NPTN, LITAF, CYLD, ADGRE1, LRP12, NAB1, IL7, KYNU, RHBDF2, EPB41L3, ERO1B, IQGAP1, TLR4, TFEC, WTAP, CASP4, CYRIA, DNAJB6, FNIP2, PRLR, SLC11A2, BTN2A1, NFE2L2, KDM7A, PDE4B,
IFNAR2, MEFV, BIRC2, ZNF654, IRAK2, DTX3L, ELF1, PTPN2, PCGF5, MXD1, GNB4, FBXL3, MAML2, SAMSN1, PTGER2, IFIH1, IRF2, HIVEP1, AC112198.1, TMEM185B, PARP14, CCNYL1, LCP2, ZNF805, IL1R1,
CEMIP2, TNFAIP6, TENT2, PAPSS2, ELF4, ATXN7L1, BLTP3A, TMEM106A, DENND4A, XBP1, FSD1L, PLAGL2, ZHX2, DDX60L, HDX, IL4R, CD274, ARL5B, SLAMF7, RAP2C, CR1, ITPR2, SOCS3, DDX60, TDRD7,
CPD, EPC2, STX11, CMPK2, NFKBIZ, RNF144B, MAMLD1, DCP1A, TICAM2, CR1L, RBBP8, PDE8A, ZNF267, ATP2C1, NFKB1, CLEC4D, RALGAPA1P1, IQGAP2, BLZF1, AZI2, IFIT1P1, FLVCR2, PRKAA1, LIG4, AC013444.1,
PANX1, XXBAC-BPG541D20.6, CANT1, LACTB, RNF169, EOGT, VPS54, SERPINB9, STK26, NFKBIA, SLC16A10, IL15RA, HERC6, TRGV5, CHM, DYNLT3, TNFAIP8, AHR, RIPK1, CGAS, GPR141, SPATC1, EFR3A, FMO4, SGMS2,
MED13, ST18, NBPF8, GBP2, CD48, ARFGAP3, SBNO2, VRK2, TIPARP, SAMTOR, ZC3H12A, FUT4, OGFRL1, TRIP12, TRPS1, CTBS, PGS1, RBM47, SEC23IP, BAZ1A, SAV1, RELA, PEAK1, RP11-153M7.1, HERC5,
TMEM123, LEPROT, PLAGL1, SGTB, XXBAC-BCX360G3.2, XXBAC-BPG554J19.2, RP11-111K18.1, USP32, CCSER2, DPYD, PTPRJ, CCM2L, ZC3HAV1, STK17A, TLE4, SLC71A1, RIGI, EXOC8, RNF13, RPS6KC1, AC013461.1, HCK, GSAP, NEK7, ENTPD7
